glucosephosphate dehydrogenase deficiency
Drosophila melanogaster, Alliance of Genome Resources disease annotations

A carbohydrate metabolic disorder that is characterized by abnormally low levels of glucose-6-phosphate dehydrogenase (abbreviated G6PD or G6PDH).

Identifier: DOID:2862
Synonyms: deficiency of G-6PD; deficiency of glucose 6 phosphate dehydrogenase; G6PD deficiencies; G6PD Deficiency; Glucose-6-Phosphate Dehydrogenase Deficiencies; Glucose 6 Phosphate Dehydrogenase Deficiency
Parent terms: is a carbohydrate metabolic disorder; is a congenital hemolytic anemia
Child terms with annotated genes: favism (2)
Evidence codes: IEA electronic annotation

Associated genes (1):
- Ae2 (Anion exchanger 2): marker via orthology, IEA based on SLC4A1 (Hsa)

Further genes annotated to more specific terms (2):
Zw CG7140
